KDM4C
Homo sapiens, miEAA, miRTarBase mature

microRNAs (3):
hsa-miR-335-5p hsa-miR-409-3p hsa-miR-432-5p
